Organism: Homo sapiens
Source: Harmonizome dataset ENCODE Transcription Factor Targets
Set type: transcription factor
Association: target gene-transcription factor associations by binding of transcription factor near transcription start site of gene
Measurement: transcription factor DNA-binding by ChIP-seq

Genes (1525):
AAMDC, AAMP, ABCA10, ABCA11P, ABCA15P, ABCC4, ABHD2, ABL1, ABLIM3, ACBD4, ACBD5, ACBD6, ACHE, ACP2, ACSL3, ACSL5, ACSS2, ACTBL2, ACTRT3, ACVR2B, ADAM15, ADAMTS16, ADAMTS6, ADAMTSL1, ADIPOR1,
ADK, ADRM1, AGO3, AGO4, AGTPBP1, AHCYL1, AIMP1, AKT1S1, ALCAM, ALDH3A2, ALDH3B1, ALDH6A1, ALOXE3, ALS2, AMACR, AMER1, AMIGO2, AMZ2, AMZ2P1, ANAPC13, ANAPC16, ANGPTL1, ANKHD1, ANKHD1-EIF4EBP3, ANKRD17,
ANKRD29, ANKRD30BL, ANKRD49, ANKRD53, ANTXR1, ANXA4, AOPEP, AP1G2, AP1S1, AP1S2, AP2M1, AP3D1, AP3M1, AP3S2, APBB3, APOL1, APOL2, APOL6, APOM, ARB2A, ARFGAP2, ARG2, ARHGAP5, ARHGAP5-AS1, ARHGEF17,
ARHGEF3, ARID2, ARID4B, ARL1, ARL13B, ARL15, ARL6, ARL6IP1, ARL6IP5, ARL6IP6, ARL8A, ARMC10, ARNT, ASAP1, ASB5, ASB7, ASB8, ASCC1, ASPH, ASXL1, ATAD1, ATAD2B, ATF1, ATF2, ATF3,
ATF5, ATF7, ATG16L1, ATG2A, ATL3, ATP6V0D1, AURKB, AVPI1, AZI2, B2M, B4GALNT1, B4GALT1, BABAM1, BABAM2, BATF2, BAZ1A, BBC3, BBIP1, BBLN, BBX, BCAP29, BCAS3, BCL2A1, BCL6, BCL9L,
BET1, BFAR, BHLHE41, BIN1, BLOC1S3, BLVRB, BOP1, BORCS5, BORCS7, BORCS7-ASMT, BRD3OS, BRPF1, BRWD3, BTBD19, BTF3L4, BTG1, BTN2A3P, BTN3A2, BTN3A3, BUD31, C14orf93, C17orf75, C1orf174, C1orf220, C1QA,
C1QBP, C21orf91, C2CD3, C2orf69, C3orf52, C4BPB, C5orf15, C5orf22, C9orf72, CA9, CACNA2D1, CACTIN, CAGE1, CALB2, CALD1, CALM2, CALR, CAMLG, CAMSAP2, CAMTA1, CAND1, CANT1, CARD16, CARINH, CARS2,
CASP4, CBR1, CBR3, CBX5, CCDC102B, CCDC107, CCDC110, CCDC120, CCDC142, CCDC146, CCDC167, CCDC32, CCDC50, CCDC51, CCDC6, CCDC77, CCL17, CCM2, CCN2, CCND1, CCNE2, CCNG2, CCP110, CCPG1, CD40,
CD55, CD58, CD68, CD82, CDA, CDC14B, CDC25A, CDC27, CDC45, CDC50A, CDC6, CDCA2, CDCA7L, CDCP1, CDIPT, CDK13, CDK15, CDK16, CDK17, CDK5RAP2, CDK5RAP3, CDK6, CDKN2B, CDR2, CDV3,
CEBPB, CEBPD, CELF1, CENPL, CEP170, CEP43, CEP44, CEP63, CEP70, CEP78, CEP89, CERS5, CERT1, CFAP20, CFL1P1, CHAC1, CHCHD3, CHCHD4, CHD8, CHEK2, CHKA, CHLSN, CHMP4B, CIITA, CIRSR,
CISH, CIT, CITED4, CKS1B, CLDN1, CLEC2B, CLECL1, CLIP4, CLOCK, CLPP, CLPSL2, CLSTN2, CLTC, CNKSR3, CNOT11, CNOT3, COL4A5, COL4A6, COL6A1, COLGALT1, COPE, COPS7A, COPS8, COQ3, CORO1C,
COX14, COX17, COX4I1, COX6C, COX8A, CPA4, CPEB3, CPNE8, CPSF3, CPVL, CRABP2, CREB3, CREB3L1, CREBZF, CRTC3, CRYBG1, CSF1, CSGALNACT1, CSNK1A1L, CSNK1G3, CSRNP2, CSTF3, CSTPP1, CTDSPL2, CTTN,
CUEDC1, CWF19L1, CXCL16, CXCL2, CYB5B, CYTH2, DARS2, DAZAP2, DBP, DCAF11, DCAF13, DCAF6, DDA1, DDB2, DDX3X, DDX49, DDX52, DDX60, DECR1, DEDD, DENND4B, DENND5A, DHX15, DHX8, DIAPH3,
DKKL1, DLD, DMTF1, DMXL1, DNAAF3, DNAJB11, DNAJB2, DNAJC19, DNAJC27, DNAJC27-AS1, DNAJC9, DNAJC9-AS1, DNASE1L3, DNASE2, DOCK7, DOLK, DPH6, DPYD, DR1, DRAM1, DRC10, DRC3, DRC9, DROSHA, DTHD1,
DTL, DUSP10, DUSP4, DYNC1I2, DYNLL2, DYNLT4, DYRK1A, DYRK3, E2F1, EARS2, ECD, ECSIT, EDEM3, EDN1, EEA1, EEF1A1, EEIG1, EFCAB14, EGLN2, EIF2AK3, EIF2D, ELK1, ELK4, ELL, ELL3,
ELOVL1, EMC7, EMC8, ENO1, ENO1-AS1, ENTPD6, EP400, EPCIP-AS1, EPHB4, EPM2AIP1, ERAP1, ERAP2, ERG, ERG28, ERH, ESD, ESPN, ESRP2, ETFA, EVI5L, EWSAT1, EXT1, EXT2, FA2H, FAAP24,
FABP3, FAM131A, FAM149B1, FAM156A, FAM161A, FAM185A, FAM76A, FANK1, FBXL13, FBXO24, FBXO33, FBXO8, FEM1B, FGF16, FGF2, FGFBP1, FHIP1A, FIGN, FJX1, FKBP10, FKBP2, FLJ13224, FLNB, FLT3LG, FLVCR2,
FMC1, FNBP1, FNBP4, FOXP1, FRA10AC1, FRYL, FST, FSTL1, FSTL5, FUT2BP, FXR2, FZD1, FZD2, GABARAPL1, GABRE, GADD45B, GALNT9, GALT, GANC, GARIN2, GATA6, GBA1, GBA1LP, GBP1, GBP3,
GBP7, GCAT, GDE1, GFM1, GGCT, GGPS1, GIN1, GINM1, GIPC1, GLI1, GLI3, GLT8D1, GNAI2, GNAI3, GOLGA1, GOLGB1, GPRC5A, GRAMD1C, GRB2, GREB1, GRK6, GRPEL2, GSDMC, GTPBP1, GUCA2A,
GUSBP1, H1-4, H2AC12, H2AC17, H2AC7, H2AZ2, H2BC12, H2BC17, H2BC18, H2BC5, H3C13, H3C4, H4C3, HAUS2, HAUS4, HAX1, HBP1, HCCAT5, HCST, HDAC4, HDGFL2, HEG1, HELB, HERC5, HES1,
HINT2, HIVEP1, HMGN4, HMMR, HNMT, HNRNPA1, HNRNPA1P10, HNRNPA3, HNRNPK, HNRNPU, HNRNPUL2, HNRNPUL2-BSCL2, HOOK1, HOTAIR, HOXB6, HOXC4, HOXC5, HOXC6, HPSE, HSCB, HSD17B11, HSD17B7, HSF1, HSP90B1, HSPA5,
HSPA6, HSPA8, HSPB8, HSPH1, HTATIP2, HYAL3, ICAM4, ICAM5, ICE2, ID2, ID3, IDH3G, IFIH1, IFIT1, IFIT2, IFT122, IFT140, IFT70B, IGF1R, IGF2BP3, IGFBP7, IKBKE, IL11RA, IL18, IL18BP,
IL20, IL24, IL4I1, IL4R, IL6, IL6ST, IL7, IMMP2L, IMPA2, INO80, INO80B, INO80B-WBP1, INPP4A, INPPL1, INTS7, IRAG1-AS1, IRAK4, IRF2, IRF2BPL, IRGM, IRS2, ISG15, ISY1, ISY1-RAB43, ITFG2,
ITGB1BP1, IVNS1ABP, JAGN1, JARID2, JPH2, JTB, JUN, KBTBD2, KCNK15, KCTD16, KCTD20, KCTD9, KDM4A, KDM5A, KDM6A, KDM7A, KDSR, KGD4, KIF12, KIF18A, KLF9, KLHDC9, KLHL13, KLHL26, KLHL28,
KLRC2, KLRC3, KLRF1, KMT5A, KMT5C, KNTC1, KPNA4, KPNA5, KPNB1, KRT10-AS1, KRTAP4-7, KRTAP4-9, KXD1, KYAT1, KYAT3, LAMC1, LAMTOR2, LAMTOR3, LARP1, LARP1B, LARS1, LENG1, LEO1, LGALS17A, LGALS3,
LGALS3BP, LGR4, LIAT1, LIF, LIN52, LINC00112, LINC00161, LINC00239, LINC00273, LINC00313, LINC00472, LINC00474, LINC00479, LINC00482, LINC02817, LINS1, LIPA, LMBR1L, LMLN, LMNA, LMNTD1, LMO4, LOC100130298, LOC100131564, LOC100134368,
LOC100134868, LOC100287944, LOC100289561, LOC100506023, LOC100506178, LOC100506804, LOC100507501, LOC100630923, LOC283335, LOC284648, LOC286059, LOC286367, LOC652276, LOH12CR2, LPCAT3, LPP, LPP-AS2, LRATD2, LRCH4, LRIG2, LRP1B, LRRC27, LRRC45, LRRC57, LRRC8A,
LRRC8C, LRRC8C-DT, LRTOMT, LSM14B, LTB4R2, LUC7L2, LUZP6, MAEA, MAGOHB, MAGT1, MAL2, MAML2, MANSC4, MAP2K7, MAP3K11, MAP3K12, MAP3K14, MAPKAPK3, MARCHF5, MARF1, MARK2, MAT2B, MAZ, MB21D2, MBD4,
MBD5, MBD6, MBNL2, MCAM, MCL1, MCRS1, MCUB, MDC1, MDK, ME2, MEAF6, MED11, MED15, MED29, MED8, MEF2A, MEF2D, MEPCE, MET, METTL13, METTL15, METTL9, MFN1, MFSD1, MFSD12,
MFSD2A, MGC16275, MGRN1, MGST3, MIB1, MIDEAS, MIDN, MIEN1, MIGA1, MIGA2, MIIP, MINDY1, MIR1226, MIR1260B, MIR1469, MIR1538, MIR2113, MIR22HG, MIR30A, MIR3143, MIR3175, MIR3198-2, MIR3199-1, MIR3199-2, MIR3609,
MIR3648-1, MIR3652, MIR3678, MIR3687-1, MIR3924, MIR3939, MIR4258, MIR4442, MIR4461, MIR4470, MIR4492, MIR4529, MIR4645, MIR4674, MIR4698, MIR4707, MIR4756, MIR4767, MIR484, MIR491, MIR504, MIR556, MIR639, MIR663A, MIR663B,
MIR933, MIR942, MIR99A, MIRLET7C, MKI67, MKKS, MKLN1, MLH1, MLLT10P1, MMS22L, MOCOS, MOK, MON1B, MORF4L1, MPC2, MPND, MPV17L2, MRE11, MRPL11, MRPL34, MRPL4, MRPL51, MRPS23, MSL3, MST1P2,
MT2A, MTDH, MTF2, MTHFD1, MTHFS, MTMR12, MTMR4, MTPN, MTR, MTRNR2L1, MTX3, MUCL3, MX1, MXD1, MYC, MYCBP2, MYCL, MYL12B, MYL6, MYO1E, MYO1G, MZB1, MZT2B, N4BP2L2, NAA80,
NADK2, NAP1L1, NAP1L4, NARS2, NASP, NCAPD2, NCKAP5L, NCLN, NDE1, NDUFA11, NDUFS8, NECTIN3, NECTIN3-AS1, NEK7, NEMP1, NEUROD6, NFAT5, NFATC2IP, NFE2L2, NFE2L3, NFIA, NFIX, NFKBID, NFYA, NGB,
NIT1, NKAPP1, NKX3-1, NMI, NMRAL2P, NNMT, NOD1, NOD2, NONO, NOP2, NOS1AP, NOTCH1, NOTCH2NLA, NPAS4, NPEPL1, NPR3, NR1D1, NR1H3, NR2C1, NR2F1, NR3C1, NR4A2, NR4A3, NSMCE2, NTPCR,
NUB1, NUBP1, NUCKS1, NUDCD2, NUDT9, NUMA1, NUP188, NUP42, NUP62, NUP85, NUP88, NXNL2, OARD1, OAZ1, OBI1, OCIAD1, OCIAD2, ODAD3, OLMALINC, OLR1, OMA1, ORAI3, ORC4, ORMDL2, ORMDL3,
OS9, OSBP, OSBPL1A, OSGIN1, OTUB1, OXSR1, P3H4, PACSIN2, PACSIN3, PAF1, PAIP2, PALS2, PARD3, PARN, PARP14, PARP3, PARPBP, PATJ, PAXBP1, PBX1, PCDH7, PCF11, PCGF1, PCNA-AS1, PCNX3,
PCNX4, PDAP1, PDE3A, PDE6D, PDE8A, PDGFRL, PDLIM7, PDP2, PDXP, PDZK1IP1, PELI2, PEX13, PEX2, PFDN2, PFN4, PGAP6, PGBD4, PGK1, PGM1, PGP, PGRMC1, PHF21A, PHIP, PHLDA2, PHPT1,
PI3, PIEZO1, PIGA, PIGB, PIGU, PIM2, PIP4K2B, PITPNB, PJA2, PKM, PLA1A, PLA2G4A, PLAAT4, PLCD3, PLEK2, PLEKHA8, PLK2, PLOD2, PLP2, PLPP3, PLRG1, PLXNB2, PMAIP1, PMM1, PNKD,
PNKP, PNPLA8, PNRC1, POGLUT1, POLDIP3, POLG, POLK, POLR3H, POMP, POU2F1, PPA1, PPFIA1, PPM1B, PPME1, PPP1CB, PPP1R3F, PPP1R9A, PPRC1, PPY, PRCC, PRDX6, PRECSIT, PREP, PREX1, PRKAA1,
PRKACA, PRKCSH, PRMT1, PRMT2IP, PRPF3, PRPF40A, PRPS1, PRR11, PRR12, PRR14, PRR5L, PRRC2C, PRRG4, PRUNE1, PSAT1, PSIP1, PSKH1, PSMA3, PSMA4, PSMA6, PSMB10, PSMB2, PSMB4, PSMB8, PSME2,
PSMG3, PSMG4, PTGES3, PTGR1, PTK2, PTP4A1, PTPN14, PTRH1, PUDP, PURB, PURG, PUS10, PUS7L, PXMP4, PXT1, PYM1, RAB10, RAB20, RAB30, RAB33B, RAB4B, RAB4B-EGLN2, RABAC1, RABGAP1, RABL6,
RALGDS, RALY, RANBP3L, RAP2B, RARS1, RASAL2, RASSF4, RASSF5, RASSF9, RBBP7, RBCK1, RBKS, RBM25, RBM34, RBM4, RBM41, RBM42, RBMX, RBMXL1, RBPMS, RCAN1, RCCD1, RDH11, RDX, REEP5,
REL, RFWD3, RFX1, RGMB, RGS2, RHBDD2, RHOBTB2, RHOD, RHOF, RHOV, RHPN2, RIC8B, RIGI, RIIAD1, RIOK1, RIOK2, RLIM, RMDN3, RMI1, RMRP, RNASEL, RND3, RNF111, RNF141, RNF144B,
RNF168, RNF169, RNF20, RNF31, RNFT2, RNPEP, RNU11, RNU12, ROCK1P1, RORC, RP2, RP9, RPAIN, RPL10, RPL10A, RPL24, RPL30, RPRD1B, RPS14, RPS15, RPS29, RPS6KA3, RPS6KA5, RPS6KB1, RPS6KC1,
RRBP1, RRP15, RRP9, RSF1, RSRC2, RTN4, RUMY1, RUMY2, RUMY4, RUSC1-AS1, S100A6, S100PBP, S1PR3, SANBR, SAP30L, SARNP, SARS1, SAV1, SCARNA27, SCD, SCFD1, SCML1, SCRN3, SDCBP, SDCCAG8,
SDE2, SDR39U1, SEC22B, SECISBP2, SECTM1, SEH1L, SEL1L, SELENOM, SELENOS, SEMA3B, SENP3, SENP3-EIF4A1, SENP7, SEPTIN6, SEPTIN7, SEPTIN9, SERF2, SERPINB5, SERPINB8, SERPINE1, SETDB1, SF1, SFSWAP, SGMS2, SH2B3,
SH2D5, SHBG, SHC1, SHOC2, SINHCAF, SIRT5, SIVA1, SKA2, SKP1, SLC12A7, SLC12A9, SLC16A5, SLC19A2, SLC1A5, SLC22A4, SLC23A1, SLC25A24, SLC25A29, SLC25A32, SLC25A42, SLC26A1, SLC26A6, SLC27A3, SLC29A2, SLC2A3,
SLC2A8, SLC30A10, SLC33A1, SLC35A4, SLC35H1, SLC36A4, SLC39A11, SLC39A9, SLC50A1, SLC60A2, SLC66A3, SLC68A1, SLC6A15, SLC7A2, SLC8A1, SLF2, SLTM, SLX4IP, SMAD4, SMAGP, SMDT1, SMG1, SMG7, SMG7-AS1, SMIM14,
SMIM7, SMOC1, SMPD4, SMURF1, SNORA19, SNORA67, SNORA70, SNORA79, SNORD12C, SNORD45B, SNORD61, SNRPE, SNTG1, SNX16, SOCS7, SOS1, SP1, SP100, SP110, SP140L, SPAG7, SPART-AS1, SPC25, SPCS1, SPDL1,
SPEF2, SPEN, SPEN-AS1, SPG11, SPPL2A, SPR, SPRING1, SPTBN4, SPTLC2, SQLE, SRP54, SSBP2, SSR4, STAG1, STAT1, STAT2, STAT3, STAT6, STC2, STIP1, STK17B, STKLD1, STMP1, STN1, STON2,
STRA13, STRIP2, STT3B, STX3, STX5, SUCO, SUGT1, SURF4, SYDE2, SYT12, SYTL4, SYVN1, SZT2, TAB3, TAF15, TAF6L, TAPBPL, TARBP2, TASOR2, TBC1D10B, TBC1D17, TBC1D22B, TBCCD1, TBCK, TBK1,
TBL1X, TBPL1, TBX1, TCEANC, TCP11L2, TDRD3, TDRKH, TEAD1, TEAD2, TECR, TEDC1, TENT5A, TES, TFAP2A, TFPI, TFRC, TGFB3, TGFBRAP1, TGS1, THADA, THAP12, THEM4, TIA1, TICRR, TIMCC,
TIMM50, TIMP1, TINAGL1, TIPE3, TIPRL, TLCD2, TLN1, TLR3, TLR6, TM4SF4, TM7SF2, TM9SF2, TMA7, TMEM101, TMEM132A, TMEM140, TMEM14A, TMEM165, TMEM179B, TMEM184A, TMEM217, TMEM223, TMEM245, TMEM256, TMEM256-PLSCR3,
TMEM263, TMEM267, TMEM38A, TMEM43, TMEM45A, TMEM59L, TMEM68, TMEM72-AS1, TMEM87A, TMSB10, TMSB4X, TMX3, TNFRSF10B, TNFRSF12A, TNFSF15, TNRC6B, TOB1, TOB2, TOGARAM1, TOM1, TOM1L2, TOMM40L, TOMM7, TOP2B, TOP3B,
TOR1AIP1, TPCN1, TPP1, TPRA1, TPT1, TRABD2A, TRAFD1, TRAPPC2B, TRAPPC6A, TRIB1, TRIM11, TRIM14, TRIM21, TRIM25, TRIM44, TRIM5, TRIO, TRIP6, TRRAP, TSKU, TSPAN13, TSPAN8, TSPYL2, TTC16, TTC17,
TTC28-AS1, TTC31, TTC41P, TTC9C, TTI1, TTLL1, TTLL5, TTPAL, TTYH2, TUBA1C, TUBD1, TVP23B, TXNIP, TYMS, TYMSOS, U2AF2, UBA3, UBA7, UBE2G1, UBE2H, UBFD1, UBN2, UBP1, UBQLN1, UBQLN4,
UBR2, UCA1, UFD1, UFSP2, UGP2, UGT1A7, UHMK1, UNC13D, UPF2, UQCC6, UQCRC2, USP1, USP10, USP11, USP14, USP15, USP27X, USP32, USP48, USP6NL, USP9X, UST, UTS2B, UXT, VAMP5,
VCP, VGLL3, VMAC, VNN1, VPS18, VPS33B, VRK3, VWA5A, WASHC5, WBP2, WBP4, WDR18, WDR36, WDR43, WDR59, WDR74, WDR81, WNT5A, WWTR1-AS1, XPO6, XRCC3, XRCC5, XTBD1, YARS1, YIPF5,
YJU2, ZBED6, ZBTB10, ZBTB11, ZBTB14, ZBTB20, ZBTB41, ZC3H11A, ZC3H15, ZC3HAV1, ZCCHC14, ZCCHC24, ZCCHC3, ZCCHC7, ZCWPW1, ZDHHC12, ZFAS1, ZFHX3, ZFP36L1, ZFYVE16, ZFYVE21, ZHX1, ZHX1-C8orf76, ZKSCAN4, ZMAT3,
ZMYM4, ZMYND11, ZMYND15, ZNF204P, ZNF213, ZNF224, ZNF227, ZNF329, ZNF341, ZNF473, ZNF547, ZNF57, ZNF592, ZNF620, ZNF691, ZNF76, ZNF77, ZNF785, ZNF787, ZNFX1, ZSCAN2, ZSCAN26, ZSCAN31, ZSWIM6, ZWINT

Gene set: PRDM1
PR domain containing 1, with ZNF domain. This gene encodes a protein that acts as a repressor of beta-interferon gene expression. The protein binds specifically to the PRDI (positive regulatory domain I element) of the beta-IFN gene promoter. Transcription of this gene increases upon virus induction. Two alternatively spliced transcript variants that encode different isoforms have been reported. [provided by RefSeq, Jul 2008] (NCBI Entrez Gene Database, 639)
Link: http://www.ncbi.nlm.nih.gov/gene/639
